Curated Gene Ontology annotations of one organism
Evidence codes: EXP inferred from experiment

hydroxymethylpyrimidine kinase activity (molecular function, GO:0008902)
- ACINIS123_0279 (Hydroxylmethylpyrimidine kinase): enables, EXP PMID:38306231

Organism: Acinetobacter baumannii IS-123
